Organism: Mus musculus
Source: miEAA, miRPathDB GO Cellular component mature

microRNAs (4):
- mmu-miR-1932
- mmu-miR-206-3p
- mmu-miR-222-3p
- mmu-miR-450a-5p

microRNA set: spindle
